Curated Gene Ontology annotations of one organism
Evidence codes: ISS sequence or structural similarity

exo-alpha-sialidase activity (molecular function, GO:0004308)
- HN (Hemagglutinin-neuraminidase): enables, ISS

host cell plasma membrane (cellular component, GO:0020002)
- HN: located in, ISS

virion membrane (cellular component, GO:0055036)
- HN: located in, ISS

Organism: Newcastle disease virus strain Queensland/66
